Relations of Homo sapiens HRES1 in curated interaction databases, through Pathway Commons

HRES1 interacts with SP110 (BioGRID) [PMID 31753913]; TAF1 (BioGRID) [PMID 31753913].